# positive regulation of strand invasion

Organism: Canis lupus familiaris
Source: Gene Ontology annotations
Aspect: biological process
Evidence codes: IEA electronic annotation

Any process that increases the rate, frequency or extent of strand invasion. Strand invasion is the process in which the nucleoprotein complex (composed of the broken single-strand DNA and the recombinase) searches and identifies a region of homology in intact duplex DNA. The broken single-strand DNA displaces the like strand and forms Watson-Crick base pairs with its complement, forming a duplex in which each strand is from one of the two recombining DNA molecules.

Genes annotated directly (1):
- WRN (WRN RecQ like helicase): involved in, IEA

Identifier: GO:0098530
Synonyms: positive regulation of Rad51-mediated strand invasion
Parent terms: is a positive regulation of DNA metabolic process; is a regulation of strand invasion
Regulates: positively regulates DNA strand invasion
